Set: PMC7648344 F1
Species: Homo sapiens
Database: Enrichr library PFOCR Pathways 2023
Study: PMC7648344
Set type: genes read from a pathway figure of a published paper
Resource: https://pfocr.wikipathways.org/

Genes (10):
- BAD (BCL2 associated agonist of cell death)
- GAB1 (GRB2 associated binding protein 1)
- GRB2 (growth factor receptor bound protein 2)
- HGF (hepatocyte growth factor)
- MAK (male germ cell associated kinase)
- MDM2 (MDM2 proto-oncogene)
- MET (MET proto-oncogene, receptor tyrosine kinase)
- MTOR (mechanistic target of rapamycin kinase)
- SRC (SRC proto-oncogene, non-receptor tyrosine kinase)
- STAT3 (signal transducer and activator of transcription 3)
